# regulation of T cell proliferation (GO:0042129)

Organism: Rattus norvegicus
Source: miEAA, GO Annotations indirect mature

microRNAs (2):
rno-miR-127-3p, rno-miR-200a-3p
